microRNA set: RP11-383C5.5
Species: Homo sapiens
Database: miEAA, NPInter mature

microRNAs (1):
- hsa-miR-106a-3p
